Ellis-Van Creveld syndrome
Homo sapiens, Enrichr library Rare Diseases GeneRIF Gene Lists

Set type: genes associated with a disease
Resource: https://www.ncbi.nlm.nih.gov/gene/about-generif

Genes (24):
DYNLT2B, LINC01587, TMC1, DYNC2H1, DYNC2I2, IFT80, UNC13D, CEP120, CSPP1, IFT172, IFT57, EXOC4, CRMP1, STK32B, DYNC2I1, EVC2, EVC, CFAP410, CPLANE1, GLI1, KIAA0586, EFCAB7, WDR35, CANT1
